decreased cysteine synthase activity
Schizosaccharomyces pombe, PomBase single-locus phenotype annotations

A molecular function phenotype in which the observed rate of cysteine synthase activity is decreased.

Identifier: FYPO:0002755
Synonyms: reduced cysteine synthase activity
Parent terms: is a decreased catalytic activity; is a abnormal cysteine synthase activity

Genes whose perturbation gives this phenotype (2):
- cys11 (cysteine synthase): cys11delta (deletion, Enzyme assay data) PMID:17482430
- met17 (homocysteine synthase Met17): met17-G411D (amino_acid_mutation, Not assayed or wild type, Enzyme assay data) PMID:17482430
